system development
Danio rerio, Gene Ontology annotations

The process whose specific outcome is the progression of an organismal system over time, from its formation to the mature structure. A system is a regularly interacting or interdependent group of organs or tissues that work together to carry out a given biological process.

Identifier: GO:0048731
Parent terms: is a anatomical structure development; part of multicellular organism development
Child terms with annotated genes: skeletal system development (276); urogenital system development (14); vasculature development (337); immune system development (30); nervous system development (1364); central nervous system development (540); peripheral nervous system development (45); ventricular system development (22); limbic system development (17); preganglionic parasympathetic fiber development (6); endocrine system development (80); exocrine system development (36); autonomic nervous system development (52); enteric nervous system development (42); sympathetic nervous system development (5); parasympathetic nervous system development (7); sensory system development (458); digestive system development (110); pharyngeal system development (20); respiratory system development (11); hepaticobiliary system development (98); reproductive system development (14); renal system development (171); circulatory system development (713)
Aspect: biological process
Further genes annotated only to more specific terms: 2272
Evidence codes: IEA electronic annotation

Genes annotated directly: involved in, IEA (253):
actl6a, actl6b, adgre13, adgre14, adgre5a, adgre5b.1, adgre5b.3, adgrf6, adgrf8, adgrl4, artna, atoh1a, atoh1c, atoh7, bmp1b, ccbe1, cd248a, cd248b, cd44b, cd93, cdh5, cenpe, chrd, cntnap1, creld1a,
creld1b, cubn, dlk2, dlx1a, dlx4a, dlx4b, dlx6a, edil3a, edil3b, efemp1, egf, egfl6, egfl7, ephb1, ephb2a, ephb2b, f10, f7l, fat1a, fat1b, fbln1, fbln2, fbln7, fbn1, fbn2,
fbn3, fbxw7, foxe1, foxf1, foxf2b, fras1, fyna, fzd5, gdnfb, heg1, her15.2, her2, her4.2, her4.3, her4.4, her4.5, hmcn2, hoxa1a, hoxb1a, hoxb1b, hoxc1a, ift54, insm1a, kif11, kif13a,
kif13ba, kif13bb, kif14, kif15, kif16ba, kif16bb, kif17, kif19, kif1aa, kif1ab, kif1b, kif1ca, kif20a, kif20ba, kif20bb, kif21a, kif21b, kif22, kif23, kif25, kif26aa, kif26ab, kif26ba, kif26bb, kif28,
kif2a, kif2c, kif3a, kif3b, kif3ca, kif3cb, kif5aa, kif5ab, kif5ba, kif5bb, kif5c, kif6, kif7, kif9, kifc1, kifc3, kifl, ldlra, ldlrb, lhx1a, lrp13a, lrp13b, lrp1aa, lrp1ab, lrp1ba,
lrp1bb, lrp2a, lrp2b, lrp4, lrp5, lrp8, ltbp1, ltbp3, ltbp4, megf6a, megf6b, megf8, mfge8b, mia3, myh10, myh11a, myh11b, myh14, myh7, myh7ba, myh7bb, myh7l, myh9a, myh9b, myha,
myhb, myhz1.1, myhz1.1l, myhz1.2, myhz1.3, myo10, myo10l1, myo10l3, myo15aa, myo15ab, myo15b, myo16, myo18aa, myo18ab, myo18b, myo19, myo1b, myo1ca, myo1cb, myo1d, myo1ea, myo1f, myo1g, myo1ha, myo1hb,
myo3a, myo3b, myo5aa, myo5ab, myo5b, myo5c, myo6a, myo6b, myo7ba, myo7bb, myo9aa, myo9ab, myo9b, myo9bl, naglu, ncana, ncanb, nell2a, nell2b, nid1a, nid2a, nid2b, npnta, ntrk3a, ntrk3b,
nup133, pax10, pax2a, pax2b, pax6a, pax6b, pgfb, proza, prozb, rasa1a, rasa1b, scube1, scube2, scube3, sema4f, sema6a, sema6ca, sema6cb, sema6d, si:cabz01066312.1, si:ch211-186j3.6, si:ch211-221n20.8, si:ch211-246m6.5, si:ch211-257p13.3, si:ch73-105b23.6,
si:ch73-173h19.3, si:ch73-281k2.5, si:ch73-375g18.1, si:dkey-163f14.6, si:dkey-234i14.3, si:dkey-258f14.3, si:dkey-26i13.8, sim1a, smarca4b, src, stard9, susd1, tgfb3, thbd, tll1, tnxbb, umodl1, ush2a, vcana, vegfaa, vegfab, vwde, wnt2, wnt7ab, wnt7ba,
wnt7bb, zgc:66156, zgc:66455
